Disease: fetal akinesia deformation sequence syndrome 4
Species: Rattus norvegicus
Database: Alliance of Genome Resources disease annotations
Description: A fetal akinesia deformation sequence that has material basis in homozygous or compound heterozygous mutation in the NUP88 gene on chromosome 17p13.2.
Identifier: DOID:0111379
Synonyms: FADS4; fetal akinesia deformation sequence 4; NUP88-RELATED CONDITION
Parent terms: is a autosomal recessive disease; is a fetal akinesia deformation sequence syndrome
Evidence codes: IEA electronic annotation

Associated genes (1):
- Nup88 (nucleoporin 88): implicated via orthology, IEA based on NUP88 (Hsa)
